microRNA set: RP11-213H15.3
Species: Homo sapiens
Database: miEAA, NPInter mature

microRNAs (1):
hsa-miR-106a-3p
